Organism: Homo sapiens
Source: Probes & Drugs

Targets (4):
- FOLR1 (folate receptor alpha): cellular pActivity 6.81
- FOLR2 (folate receptor beta): cellular pActivity 7.76
- GART (phosphoribosylglycinamide formyltransferase, phosphoribosylglycinamide synthetase, phosphoribosylaminoimidazole synthetase): biochemical pActivity 5.26; cellular pActivity 7.09
- SLC19A1 (solute carrier family 19 member 1): cellular pActivity 7.27

Compound: PD081666
